Organism: Homo sapiens
Source: Rat Genome Database disease ontology annotations
Evidence codes: EXP inferred from experiment; ISO sequence orthology

Genes annotated directly (3):
- IL17A (interleukin 17A): EXP from CTD PMID:40345267
- FOXP3 (forkhead box P3): treatment, ISO PMID:27633092
- CCN4 (cellular communication network factor 4): treatment, ISO PMID:23845395

Disease: Airway Remodeling
The structural changes in the number, mass, size and/or composition of the airway tissues.
Identifier: DOID:9004656
Synonyms: Airway Remodelings; Airway Remodelling; Airway Remodellings; Airway Wall Remodelling; Airway Wall Remodellings; Asthmatic Airway Remodeling
Parent terms: is a Anatomical Pathological Conditions
